# PMC7726878 F2

Organism: Homo sapiens
Source: Enrichr library PFOCR Pathways 2023
Set type: genes read from a pathway figure of a published paper
Resource: https://pfocr.wikipathways.org/

Genes (14):
- TLR3 (toll like receptor 3)
- MYD88 (MYD88 innate immune signal transduction adaptor)
- TBK1 (TANK binding kinase 1)
- TLR9 (toll like receptor 9)
- TLR4 (toll like receptor 4)
- IRF3 (interferon regulatory factor 3)
- TLR1 (toll like receptor 1)
- IRAK4 (interleukin 1 receptor associated kinase 4)
- TRAF3 (TNF receptor associated factor 3)
- TLR2 (toll like receptor 2)
- TLR7 (toll like receptor 7)
- TLR6 (toll like receptor 6)
- TRAF6 (TNF receptor associated factor 6)
- IRF5 (interferon regulatory factor 5)

Study: PMC7726878
